Organism: Gallus gallus
Source: Gene Ontology annotations
Aspect: biological process
Evidence codes: IEA electronic annotation

Genes annotated directly (1):
- USP16 (ubiquitin specific peptidase 16): involved in, IEA

Further genes annotated to more specific terms (1):
- SMYD5 (SMYD family member 5)

GO term: positive regulation of translational elongation
Any process that activates or increases the frequency, rate or extent of translational elongation.
Identifier: GO:0045901
Synonyms: up regulation of translational elongation; up-regulation of translational elongation; upregulation of translational elongation
Parent terms: is a regulation of translational elongation; is a positive regulation of translation
Regulates: positively regulates translational elongation
Child terms with annotated genes: positive regulation of cytoplasmic translational elongation (1)
